Organism: Homo sapiens
Source: ChEA3, GTEx co-expression library
Content: the 300 genes whose expression follows the factor's most closely across GTEx samples

Co-expressed genes (300):
BORA, LRR1, TOPBP1, POLD3, TFAM, CCDC18, HASPIN, MTFR2, UBE2J1, HAUS8, C4orf46, EXOSC3, C3orf38, DTL, EDRF1-AS1, CEP152, TMPO, FANCD2, STIL, BRIP1, ASF1B, SUZ12, EME1, CEP135, KNTC1,
RAD51, MIS18BP1, ZKSCAN4, BRCA2, RCC1, NCAPH, SASS6, TYMS, BUB1, TDP1, CENPL, CDCA8, KPNB1, NUP62, NIPA2, RAD51AP1, KIF15, SAAL1, XRCC2, EXOSC9, ORC1, CDC25A, PLK4, CDCA5, KIF18A,
FANCI, CPSF3, ZWINT, VRK1, RFC4, HMMR, BUB1B, SLC38A9, POC1A, POLR1B, RNF4, POLD1, PGBD4, CENPK, HNRNPF, DEPDC1B, PCNA, NDC80, PLK1, CENPH, TMA16, CCNB2, LMNB1, TIPIN, CBX3,
ALG10, SGO1, FIRRM, MOB1A, ORC6, NCAPD2, PRIM1, ESCO2, ITGA4, HJURP, NUP50, NDC1, HEATR1, GINS1, SUV39H2, AURKA, LPXN, CCDC138, MGAT2, ZNF215, FBXO5, GTSE1, ACTL6A, MYBL2, NUF2,
ZCCHC7, MCM5, EDRF1, NCAPG, ABRACL, TPP2, TBP, ZBED4, CKS2, HELLS, MND1, LACTB2-AS1, E2F7, FAAP24, CIP2A, ZNF93, CDC25C, QTRT2, CDC45, MCM2, ADAT1, KIFC1, GINS2, FDXACB1, MMS22L,
CENPM, DDIAS, POLQ, SKA1, TTK, RALY-AS1, RFWD3, SMC2, EXO1, NCAPG2, FBXO43, EZH2, POC5, POLR2D, GART, FANCA, DBF4, ZNF813, TAF5, ERI1, CLSPN, SGO2, EXOSC8, LRRK1, ZNF100,
M6PR, DNAJC14, PRPF40A, TOE1, BRCA1, WDHD1, CDC6, MIS18A, ZNF765, PFAS, RFC3, DLGAP5, GABPB1, POP1, CDCA2, ZNF318, GEN1, EED, GTF2H2C, POLG2, BCL2L12, KIF11, TMPO-AS1, ZNF264, ANKRD61,
RPP38, ARID3A, FEN1, POLH, GINS4, RAD54L, PIF1, HMGB2, MCM8, PDCD11, PCLAF, KIF20B, CDC20, TIMELESS, BAZ1A, ZWILCH, CENPW, FOXM1, POLA2, ATAD5, CHEK1, MKI67, NUSAP1, MAD2L1, ZNF724,
HAUS6, NUP107, DARS2, ZNF669, ZNF878, FANCB, GEMIN6, SPIB, BAX, ZNF597, CSTF1, ZNF557, BTLA, ZSCAN29, TMX1, UBL7-DT, PTTG1, LSM6, CENPE, TOP2A, TPX2, TGIF2, FAM111B, PBK, RMI1,
STAP1, NUDCD1, CEP55, RUMY4, USP1, DCAF13, WDR76, MIR17HG, NPM1, SLC25A19, FANCM, SMC4, RSPRY1, MIEF1, ZBTB32, ZNF217, MCM3, TROAP, CENPF, ASTE1, INTS7, ZNF20, CNOT10, WDFY4, RUMY2,
CDK1, KIF14, TTF2, APOBEC3F, DSN1, TBK1, MCM6, CEPT1, POU2AF1, SPC25, S1PR2, TMF1, HARBI1, DIS3, CD48, RNASEH2A, RRM2, KTI12, AHRR, CCDC77, CCT5, TNFRSF17, MELK, MCOLN2, LSM8,
LINC01215, NAT1, MOCS3, PPHLN1, XRN2, NEK2, EDEM1, CAPZA1, POLR3C, TLR10, CASP3, TLR7, SKA3, IQCB1, MCM10, NUP37, ZGRF1, HSPA14, KPNA2, POLE2, SLAMF7, AUNIP, ZNF85, SNRPA1, PLCG2

Transcription factor: ZNF124 (zinc finger protein 124)
